Organism: Drosophila melanogaster
Source: FlyEnrichr library GO Biological Process GeneRIF
Set type: genes linked to the term through PubMed papers that mention both

Genes (22):
- 192347
- Brd (Bearded)
- Delta (delta)
- dlg1 (discs large 1)
- dsh (dishevelled)
- fz (frizzled)
- Mad (Mothers against dpp)
- mud (mushroom body defect)
- N (Notch)
- neur (neuralized)
- numb (numb)
- Rab8 (Rab8)
- Sara (Smad anchor for receptor activation)
- seq (sequoia)
- sgg (shaggy)
- spdo (sanpodo)
- stg (string)
- strat (stratum)
- uif (uninflatable)
- Vang (Van Gogh)
- wech (wech)
- wg (wingless)

Gene set: sensory organ precursor cell division (GO:0045035)
